Highly expressed in Fibroblast foreskin
Rattus norvegicus, miEAA, Cellular miRNAome Highly expressed mature

microRNAs (11):
- rno-let-7b-5p
- rno-let-7c-5p
- rno-let-7f-5p
- rno-miR-100-5p
- rno-miR-125b-5p
- rno-miR-143-3p
- rno-miR-21-5p
- rno-miR-22-3p
- rno-miR-24-3p
- rno-miR-27a-3p
- rno-miR-29a-3p
